Organism: Arabidopsis thaliana
Source: AGRIS AtRegNet (part 2 of 2)

DAP-seq targets, PMID 27203113, continued:
AT3G60580, AT1G11280, AT3G53960, CYCP1;1, TT2, AT3G13820, RBK1, AT2G04220, AT5G02890, AT3G12545, AVP1, AT1G62305, BGLU17, AT1G29380, IQD6, AT1G27100, AT3G42721, AT1G63860, AT4G08740, MS1, AT1G48990, PRK2A, AT5G25800, AT5G28465, AT3G22810,
HB26, CNGC16, AT1G63660, AT5G58540, AT1G50691, AT3G33169, AT1G15370, AT3G51660, AT1G78420, AT3G57460, BZIP17, AT5G10160, FTM1, TBL32, AT1G33230, AT1G60420, AT1G58410, AT1G80610, AT2G30120, AT1G72700, RAB8C, CYP704B1, MYB54, AT5G15680, GORK,
AT5G58000, XT2, AT4G08134, AT5G16720, AT2G37500, AT5G15080, AT2G02830, TRP1, UGT72E1, UXS6, RLP6, AT1G79870, NRT2.3, AT3G05460, AT4G20970, AT2G10975, AT1G07520, WRKY24, LAC11, AT1G31730, AT3G29800, AT4G02465, AT2G25740, MMZ2, AT3G19530,
ESP, AT3G49162, AT2G25970, AT5G21280, AT4G18570, AT5G12970, AT3G55677, ACS7, AT3G43654, AT1G58170, LCR15, CRLK1, SS3, AT3G51510, AT5G55340, AT1G03400, AT5G09770, EMB2217, AT5G63040, MSS1, AT2G43160, MIR844, AGP30, AT3G45673, AT3G46960,
AT2G14290, MYB3, RAP2.6, AT2G04035, AT5G28463, AT2G44130, CHX9, IDL1, WIN2, AT1G73760, NAT7, AT2G37680, AT4G10130, AT2G43390, AT4G07517, emb2738, TET3, AT3G48840, AT3G29265, AT1G46552, AT1G04140, CYP79F1, MIR858a, AT5G40570, PEX3-1,
AT4G39970, HKT1, emb1273, AT3G16710, AT1G16350, AT3G52410, AT1G21560, AT5G53144, PHT2;1, AT2G44735, PMEAMT, MMT, AT2G38823, AT5G44550, BASS2, VPS60.1, AT5G44500, NCRK, AT2G12460, BARS1, WRKY39, MIRO3, AT5G29015, AT4G00940, AT5G55970,
NIP2;1, HDG3, AT3G20510, PP2-B15, AT4G19420, AT2G01840, AT1G33510, AT4G13150, XI-I, AT4G22320, AT3G24535, MSR2, AT3G22968, AT1G16100, AT5G23240, AGP19, EGL3, KT1, AT2G11670, GLYI4, AT1G48090, AT5G03250, ADT4, AT4G14350, NDL2,
AT4G28780, AT3G10240, AT5G51910, RH36, AT2G21340, AT5G17090, AT3G11100, AT2G29628, AT5G16550, AT4G13680, AT5G10350, scpl10, AT4G27740, DGL1, IP5PI, AT3G27350, NSP2, AT1G26761, TRX5, AT2G22890, AT1G05120, AT5G44568, AT4G35530, AT5G44470, TBL45,
RAB1A, GEA6, AT1G22410, UBQ3, GLN1.3, AT2G38500, GIL1, ATL8, AT3G13670, PnsB3, AT1G14230, AT5G15740, AT2G05803, AT5G17460, AT1G09280, AT1G60400, PPDK, AT3G01300, AT5G31838, AT4G17180, AT2G44760, BHLH101, SDG38, LpxK, AT3G51050,
AT2G22530, HCT, AT3G44230, AT4G13160, AT3G19360, ACR8, AT2G39710, AT4G22650, SCE1, AT5G46090, AT1G17360, FRA8, AT5G18840, AT1G42110, SPT, AT3G48185, OFP15, AT1G24733, RGA1, GPX2, GPAT6, AT1G55260, AT3G42190, AT2G11850, AT4G11211,
FRS10, AT3G28720, SETH5, AT2G21430, ATXR6, KRP2, GGH1, POLD2, AT5G51780, PEN1, XTH29, JR1, AT4G03420, AT1G30730, AT4G03340, UGT84B2, AT3G21755, AT4G37250, AT5G58920, AT3G44980, AT3G42653, AT2G37930, AT1G28080, ABA4, GAMMA CA2,
AT3G47200, AT2G36440, EDA12, AT1G14710, AT5G28469, XYL4, AT5G50860, AT2G10530, AT1G12423, DOT1, emb1211, AT3G09320, AT3G05675, AT2G10020, AT1G35186, ATA1, AT4G36560, AT1G54890, AT3G51265, AT3G03700, AT3G12840, AT3G29633, BRG2, AT3G17100, AT1G12460,
AT1G56660, AT4G09810, AT2G07660, AT2G27940, NiaP, AT2G40116, AT3G51940, AT1G26270, AT3G50590, AT2G12305, SCPL13, C4H, AT4G00890, AT5G49960, AT1G42490, CWLP, AT2G31425, AT1G02650, LARP6a, NSP1, AT4G33180, CKS1, AT1G27752, MLO11, IQD19,
AT5G66070, AT5G46915, AT1G35146, AT1G22470, AT5G22270, MTHFR1, GSTF12, AT2G29210, IRX9-L, AT1G19660, AT5G46140, AT1G20290, AT5G61620, AT1G68470, ORP4C, AT5G38400, PSBP-1, WRKY2, AT5G42620, AT1G26890, ATOBGM, MMP, CRF3, AT4G24975, AT1G35220,
AT1G51310, ACS8, AT3G16940, EX2, PI4K GAMMA 4, AT5G18500, AT5G14360, AT1G65180, FAR4, PHT1;7, TBL20, AT1G29700, CUL2, ADT6, AT1G04660, AT4G26540, AT1G77855, DRP4D, XTH7, AT4G05620, AT5G19060, AT5G03700, AT3G42910, AT1G02420, AT1G33010,
NHX1, ALA2, AT1G74790, NAC007, AT1G10410, VAR1, AT2G36290, ZF3, AT1G03700, KCS13, AT5G66580, LACS2, AT4G00390, AT5G04920, AT1G64610, AT3G61198, AT1G18310, DRIP2, AT3G25870, AT1G24095, AT4G35110, SR1, AT1G49070, AT1G43260, CSLC12,
MYB6, AT1G72240, AT1G72460, AT1G68845, ACR7, AT2G23540, AT5G11850, AT3G03940, CGA1, RA-5, ABCG34, AT3G61490, AT5G39380, TPPD, AT5G46910, AT3G07270, AT5G39230, AT1G66480, AT5G20500, AT3G57800, AT4G13100, AT1G26921, AT5G01849, TLL1, CSR1,
AT1G34400, RLK902, AT4G08028, ASP4, WDR5a, ULI3, AT4G14320, G18F, WOX8, AT4G36945, AT4G39838, AT5G54300, AT2G12010, SAF1, CYSC1, AT2G24650, AT1G52820, CSLA07, AT1G58220, AGP31, AT5G67090, PKS4, AT1G79160, AT1G26740, AT5G38890,
AT3G29130, AT1G28630, AIL7, AT3G30300, AT1G30820, AT5G14520, AT1G53630, AT5G65030, AT4G20470, AT2G15730, GID1B, AT5G38310, AT2G44230, GTE8, PEX13, MAC3B, AT5G14980, ATMS1, ATU2AF65A, ERF12, G3Pp1, AT1G49350, AT3G49050, MYB63, ROT3,
D6PK, ABCB1, AT4G35030, TDF1, LCD, LCR37, AT3G04160, AT4G37409, AT4G29970, UBP19, AT3G26750, ERCC1, KCS18, AT1G54310, AT5G55320, AT2G31930, AT4G33960, TIC, AT5G54830, AT3G14960, RIP2, AT1G18735, AT4G27190, AT5G47060, PGSIP4,
SPDS1, SAD2, AT1G28680, CP12-3, 4CL2, AT4G24550, AT1G70750, AT1G34350, AT4G32920, AT4G40045, HHP2, AT3G28460, AT2G03955, ckl8, AT1G48570, AT5G51920, AT3G21480, ANNAT4, IQD13, AT3G60340, EME1B, NRT2.6, KCS2, JMJ18, NAC014,
AT3G25795, LOV1, AT5G01090, AT5G05640, WRKY25, RGLG1, AT2G14910, CNGC18, AT2G22660, AT3G08530, ELF8, AT2G14870, AT5G08250, AT3G42727, TGG1, KT2/3, AT1G53400, AT5G08660, IQD14, AT3G25030, AT3G23170, CHR17, AT5G50175, APT1, AT5G42785,
ACOS5, AT3G46410, AT3G23620, TH8, TT10, AT3G30712, EC1.1, AT4G22470, AT3G01560, IQD22, HUB1, AT1G65940, AT4G28260, PBRP, AT5G08680, AT3G51990, RFR1, MEE16, AT1G30750, AT4G20730, MKK3, BOB1, AT1G75760, bHLH093, RMA3,
AT5G19590, EXPA17, AT2G44250, AT2G26340, GUS3, AT2G47250, SAMC1, SOT16, RPT3, MSRB2, AT4G26375, AT1G32172, AT4G12915, AT5G54585, AT5G28500, AT4G38690, AT3G48970, AT3G12590, RFC2, HMG, FAB1, CCoAOMT1, PRP3, AT4G26340, AT3G13226,
GRXS13, AT1G06720, AT1G18060, AT1G55152, AT1G16830, AT4G13600, SAM-2, AAT, AT1G33440, AT1G18871, AT2G19200, AT1G50650, NRPE5, AT5G51970, CYCB1;1, AT2G04400, PUR2, KUP3, EDA4, AT2G05920, PAL4, AT3G08600, AT1G78990, AT1G61740, AT3G30393,
AT2G19780, bZIP2, DPBF2, PYR1, NAMT1, EMB2775, AT5G61835, AT2G03958, AT3G24120, AT5G49750, AT2G10650, CLA1, SUT4, TBL15, AT5G66120, NAC042, AT3G56275, UBQ9, AT3G22133, AT2G16710, AT4G29240, WRKY35, AT2G11610, WRKY66, SPHK2,
TOC75-IV, AT5G23360, AT3G48180, AT1G28410, AT3G11280, BCAT-1, AT4G26580, AT1G36490, AT1G53345, AT2G47370, SAPX, scpl5, YUC9, AT59, PMEPCRF, AT5G50370, AT4G15810, AT2G17760, AT2G41820, AT1G18760, PAP24, AT5G15790, AT1G52565, CCD1, AT5G58160,
AT1G06550, AT4G14060, AT1G35250, ARAC5, AT1G79390, ECI1, AT4G35080, NUDT11, cPT5, SNG1, AT3G16280, WRKY56, AT5G17610, YSL2, HB31, AGL92, BIO1, AT3G44220, AT3G59110, XPO1B, AT5G44400, CPSF73-II, AT2G41451, WAKL7, VAP27-2,
CIP4.1, AT2G18770, SUVH1, PDF1, FAR5, NAC096, QWRF8, AT3G63290, AMT1;2, AT2G16225, NRPB6B, AT2G18940, AT5G48550, CYP77A9, SCPL34, AT3G24190, TSF, AT4G02850, STN8, AT4G05040, AT4G08310, ACLB-2, HB21, AT5G27240, CYP51G1,
AT5G02540, RPT1A, AT1G62350, PRP39-2, SRO3, AT5G23390, AT4G20840, ABCA4, AKR2B, AT1G10180, CM3, AT1G53260, AT1G32700, AT3G44850, AT1G06100, AT5G15820, LHCB2.1, AT2G44640, AT3G50350, AT3G04780, AT1G68850, UTR3, XTH31, AT4G25890, ADF1,
AT1G63740, HSL1, TH1, ABCC11, AT5G43530, RD22, emb2410, AT4G39040, PBL1, AT5G41620, AT5G38790, AT4G13450, AT3G56930, AT4G20200, AT2G13705, AT2G47630, TSD2, ALDH12A1, MTHFR2, AT3G22540, SIC, AT2G22080, AT5G28824, RABG3B, AT1G47280,
AT3G45740, AT1G36650, AT4G26483, AT5G65370, F3H, AT4G24130, JAZ10, B120, MED21, RBOHD, AT5G42092, AT1G09880, AAP7, AT1G72510, AT4G39110, ARF16, AT4G26630, AT3G43095, FER, AT3G52030, AT1G36078, AT4G04120, AT3G29787, NAC058, AT5G25270,
PRR1, ABCG3, AT5G43930, VPS26A, AT4G08160, PEPR1, AT4G17280, AT5G28165, RTFL15, AT5G50915, AT2G29600, SK32, AT3G21530, AT5G40340, AT2G40802, AT5G66960, BRG3, IMPA-1, AT2G01440, AT1G36675, AT5G48530, AT4G15120, CER10, AT4G33700, AT5G53730,
AT3G55870, AT5G55620, RHS16, AT5G03668, EMB2777, COQ3, AT1G11070, AT5G07475, AT3G46490, AT2G21640, AT5G53590, CSLC6, SLK3, AT5G53990, AT1G79970, AT3G22160, AT5G02244, AT3G19540, KAB1, AT1G15825, AT4G39756, AT5G56610, AT1G31850, ADAP, IMPL2,
CKL2, AT5G01225, KCS10, AT5G40700, AT5G47818, NAC090, AT4G02950, PAO4, AT2G22380, AT1G26160, AT3G60060, OASA1, AT4G18692, AT1G47480, AT5G50930, FRA1, AT3G43820, AT5G46080, AT1G43145, AT5G64130, KAS III, AT2G42020, AT3G22970, AT2G30630, AT5G37490,
EMB1144, SDHAF2, RTV1, AT1G14630, AT3G21320, ARR4, AT1G10900, AT3G16330, AT5G61890, AT2G05812, AT2G37070, SRF8, CBL3, AT3G57030, AT3G08630, AT5G64850, LAC5, AT1G31900, AT4G25070, RWP1, ADT1, AT3G30765, AT1G44970, AT1G58070, AT5G58375,
AT4G14780, AT3G30733, NTMC2T5.1, AT5G35570, AT5G60700, KASI, AT5G02680, MEE15, AT4G39930, AT1G29630, RKL1, TSB1, AT2G42300, AT2G31370, AT1G70620, NEDD1, ABCG20, AT4G01570, MRH6, AT4G04150, NFXL1, LCR12, SK1, AT1G70360, AT3G11325,
COL1, ARP2, AT1G69680, PSK2, AT5G05945, AT3G06545, AT4G28450, AT5G59230, PK1B, AT3G57958, AT4G22120, AL5, AT3G30335, QRT2, AT2G36210, AT1G02110, AT3G47610, AT1G44000, LBD11, AT5G40030, CPD, AT3G23880, AT5G12850, PTAC18, EXPA9,
QWRF2, RING1B, F8H, ATK2, AT3G52640, AT2G30933, ABCA2, CNGC10, PSD1, ABCB20, PIP2;8, AT5G45240, ELF7, AT1G22080, AT3G56130, IAA28, AT1G09360, AT3G12040, TRM15, RBOHA, AT1G34580, AT4G06700, AT4G22592, AT2G03140, CEF,
PIRL3, AT2G31810, AT2G23700, HMGB5, AT5G51470, UMAMIT36, YSL7, MIOX1, S6K2, AT1G68860, RBP45A, AT2G34210, AGL12, AT3G62360, VEL1, AT1G32740, MLS, AT4G16442, ADF5, AT4G08000, AT4G14746, AT3G23109, SKdZeta, AT3G25630, AT3G47590,
AT3G09000, AT2G04865, AT1G66810, AT3G29680, AT2G18560, QUL1, AT1G68270, AT1G77500, PKDM7D, AT3G44326, AT1G49030, 5PTase12, AT3G24840, NUP155, QRT3, AT3G59080, AT2G14255, AT3G43315, SIAR1, AT5G27650, FIS2, AT5G51180, KUP6, RBOH F, AT1G56310,
AT1G70130, FAF4, AT5G29056, AT4G24710, PAP20, AT5G04670, AT1G63470, MIR396b, NCS1, AT4G18250, AT5G53588, AT3G28915, AT3G28350, BIP1, AT3G09200, AT4G08170, SK41, CSA1, AT1G31510, SAUR21, AT2G15750, ELC, AT1G73885, AT5G28470, HDG7,
AT2G42940, CYP76C6, ERD2B, CIP111, TEL1, AT1G63140, AT3G18360, NF-YC8, ENODL20, AT1G71870, SGR5, HOS10, AT3G42180, AT3G05602, AT1G22030, EIF4G, AT1G28400, XTH25, AT5G65687, AT4G18823, BCE2, AT1G24560, AT1G32690, RPA1A, AT2G29820,
PKp3, AT3G28310, AT3G19020, AT3G59660, AT5G32925, AT5G36260, AT2G36810, BRG1, PSS1, AT3G15940, AT4G34760, AT3G45490, AT5G59350, CW9, PEN3, PLDBETA1, RLP36, AT1G22180, AT1G35612, AT2G33680, AT2G22510, RAD23D, CAT2, CNX2, AT3G49320,
AT5G54150, PRORP2, POLGAMMA1, THY-2, YLS5, AT5G14860, AT4G15080, RAP2.7, AT3G23310, AT5G21110, AT2G16900, ZAT6, XPL1, AT5G06830, CDS4, AT5G45210, GG1, AT4G11200, FRO8, CYP708A1, MYB49, AT2G01900, AT5G05140, AT3G21330, AT3G33055,
EXPA8, REV3, TIL, CBL8, SCRL11, AT2G10160, BEH4, UMAMIT8, AT5G11640, AT4G01860, HCD1, PIF4, AT3G52710, AT3G13590, RLP32, AT4G08130, EXPA25, AT5G38680, AT3G43230, AT3G44205, TCP9, AT5G34910, SDG21, AT2G46535, RLP31,
MYB7, AT4G28890, AT5G45116, DUF4, AT5G02580, AT1G55210, HIPP27, MIR171c, EMB2083, AT3G13660, AT1G49640, AT1G10390, AT1G06470, EULS3, TBL33, PAL1, AT2G46300, SK42, AT2G16750, ATRER1C1, AT4G06599, AT2G46060, CCR1, AT5G38240, AT5G05060,
AT1G21780, AT5G14700, HEXO3, AT2G37900, AT3G46950, MIR869, AT1G08040, AT1G02070, AT1G07450, HHP1, DUF7, AT3G27100, AT5G01760, AT3G06070, AT5G27460, AT2G45910, AT2G29710, AT2G14692, AT3G48115, LCR73, RVE2, AT1G14040, ZTL, AT3G15040, AGO1,
AT4G08910, AT4G19670, AT4G38080, SS2, MYB52, LAS, AT1G28135, AT3G29120, AT1G67480, AT5G58830, OCT3, AT3G44450, PGR3, AT1G20220, AT1G05290, ATL4H, ECT1, PMDH1, scpl29, AT2G29040, Phox2, AIG2, AT3G26590, UBP9, AT1G37801,
AT4G22110, AT1G56480, ABCG29, AT1G06149, MEE26, TOC75-I, AT3G18230, AP4.3A, CAB1, AT5G40510, AT1G62420, AT3G63460, AT3G33494, AT4G01897, LHT1, IRX6, AT5G28890, AT1G21738, AT3G53590, AT1G76800, AT1G62480, AT4G01023, AT5G18190, AT1G73890, AT1G78400,
AT5G02240, ENODL21, AT3G62590, SRC2, NEK5, AT4G34810, MIF3, CH1, AT5G53930, AT5G14035, EMB2745, BCDH BETA1, AT3G59310, AT5G41491, ABCG6, AT5G32513, AT1G77090, SK5, AT1G09110, CIPK18, AT1G01570, G3Pp5, GH9C2, AT3G29630, AT3G61810,
AT1G06500, AT5G48220, AT5G24840, AT5G55670, AT1G05170, AT3G33058, AT2G18600, SUC1, AT5G64270, AT4G01575, ERF71, AT5G55980, AT1G67635, AT5G09840, AT5G27505, XYL1, AT1G07795, AT5G22200, AT5G13090, AT1G43835, CYP71A28, AT5G20885, AT1G08050, ABCF3, AT3G45210,
ELI3-1, AT3G50090, SP1L3, AT5G16010, AT2G35910, FLN1, AT5G60060, AT1G67890, MIR167d, AT1G19715, AT4G39320, AT3G17130, AT2G21120, NCED6, AT5G65170, AT1G13195, ILL2, GATA17, CAO, AT3G59300, AT1G73480, AT3G06880, AT1G49490, NF-YC7, J20,
AT4G24140, MYB4, AT5G42323, HCS1, CA1, CYP86B1, AT4G28080, AT4G27870, AT1G77122, AT5G63180, PHT4;2, AT3G56890, AT5G11130, AT1G51870, ANAC026, LRR XI-23, ARAD2, ACS4, AT1G09440, AT1G02136, FLA14, MAKR2, GATL10, AT5G28960, AT1G65150,
AT1G22980, SEN1, AT3G30885, AT3G15600, AT2G40270, AT1G35270, AT1G77520, ML1, AT2G01010, AT2G23450, TED3, TPS10, PP5.2, STY1, AT1G03520, ALDH2B7, AT1G06000, AT3G44000, UCC1, AT2G22345, AT2G40130, ENO1, AT5G27440, FAP3, AT1G20490,
AT1G61240, CYCJ18, AT5G13620, DHNAT1, UBP7, ATG2, AT3G54940, AT5G65660, AT5G39430, CYCB1;4, AT1G20370, IOS1, AT1G47350, AT4G37900, AT2G01690, IQD3, AT5G47690, AT4G27300, DMS11, AT5G33388, AT3G55573, AT2G01600, AT3G09980, AT4G10150, AT2G36560,
AT3G45180, CCH, AT5G10525, AT4G14980, IBS1, RECQSIM, AT4G06598, PRMT1A, GLP9, FP3, AT2G24580, BT2, UF3GT, HDG1, AT2G28970, PUB54, MSRB6, AT3G01820, AT5G57250, AT1G80745, ACA8, AT4G21323, CAD6, AT1G71015, PMZ,
AT4G36210, AT5G38565, DET1, AT4G09630, SDN1, PHO1;H1, AT1G10140, AER, PANK2, AT5G46710, AT5G05282, LFR, AT2G29620, ATCSLB05, AT5G33432, AT5G17980, AT1G68810, PIN1, AT3G43442, AT1G67670, MYB62, CB5-C, ATG18C, AT4G29020, AT1G21695,
AT4G31150, GPT1, AT2G15910, AT5G23890, SIP1, AT2G28680, AT1G44191, AT1G23330, BEH2, CYP83A1, AT1G31300, AT1G31130, AT4G03540, AT4G29700, AT4G14160, AT3G28280, UND, AT2G48130, CYCP4;3, XTH30, MRE11, HK5, AT3G58770, AT1G52780, AT2G12475,
PUP3, AT3G01590, AT5G07400, CHX21, ICK1, AT1G50870, COP9, ADS4, AT1G55928, MYB82, AT3G54570, AT3G04590, AT4G31760, AT1G76250, AT5G01960, MOT1, AT4G22770, UMAMIT37, TBL30, AT1G69990, AT2G29860, CKX5, AT1G05450, AT4G39530, GASA1,
NAC6, AT5G16520, AT4G13215, AT2G11830, AT4G20390, AT1G51320, AT5G61190, AT3G28220, OPT7, AT2G03821, AT5G35930, GILP, GHS1, ORP2B, AT2G26790, TSBtype2, AT3G30839, GGP3, ANNAT3, AT3G50990, AT3G04820, SK7, AT5G43830, AT3G21590, RABA3,
AT4G16640, AT5G07310, AT3G42680, AT3G04640, AHL1, UGD2, AT5G61560, AT2G01755, FSD1

Transcription factor: MYB93 (AT1G34670)
